microRNA set: Cervix Uteri
Species: Homo sapiens
Database: miEAA, miRWalk Organs mature

microRNAs (1):
hsa-miR-218-5p
